Organism: Rattus norvegicus
Source: Rat Genome Database disease ontology annotations
Evidence codes: ISO sequence orthology; ISS sequence or structural similarity

Genes annotated directly (5):
- Fas (Fas cell surface death receptor): ISO from OMIM; ISO from ClinVar PMID:10090885; ISO PMID:10200300; 4 more
- Faslg (Fas ligand): ISO from CTD; ISO from OMIM; ISO from ClinVar PMID:16627752; 1 more
- Nras (NRAS proto-oncogene, GTPase): ISO from CTD PMID:17517660
- Casp8 (caspase 8): ISO from CTD
- Mmp9 (matrix metallopeptidase 9): disease progression, ISO PMID:21376533

Further genes annotated to more specific terms (3):
- Kras (KRAS proto-oncogene, GTPase)
- Prkcd (protein kinase C, delta)
- Ctla4 (cytotoxic T-lymphocyte-associated protein 4)

Disease: autoimmune lymphoproliferative syndrome
A hypersensitivity reaction type IV disease that is an inherited disorder in which the body cannot properly regulate the number of immune system cells (lymphocytes). It is characterized by the production of an abnormally large number of lymphocytes. Accumulation of excess lymphocytes results in enlargement of the lymph nodes, the liver, and the spleen.
Identifier: DOID:6688
Synonyms: ALPS; autoimmune lymphoproliferative syndromes; Canale-Smith syndrome
Parent terms: is a lymphoproliferative syndrome; is a hypersensitivity reaction type IV disease; is a autoimmune disease
Child terms with annotated genes: autoimmune lymphoproliferative syndrome type 2B (1); autoimmune lymphoproliferative syndrome type 4 (2); autoimmune lymphoproliferative syndrome type 3 (1); Autoimmune Lymphoproliferative Syndrome, Type IB (1); Autoimmune Lymphoproliferative Syndrome, Type IA (1); Autoimmune Lymphoproliferative Syndrome, Type V (1)
